GO term: stress fiber assembly
Species: Mus musculus
Database: Gene Ontology annotations
Description: The aggregation, arrangement and bonding together of a set of components to form a stress fiber. A stress fiber is a contractile actin filament bundle that consists of short actin filaments with alternating polarity.
Identifier: GO:0043149
Parent terms: is a contractile actin filament bundle assembly; is a actomyosin structure organization
Aspect: biological process
Evidence codes: IBA biological aspect of ancestor; IDA direct assay; IEA electronic annotation; IMP mutant phenotype; ISO sequence orthology; ISS sequence or structural similarity

Genes annotated directly (13):
- Dnm2 (dynamin 2): involved in, ISS; ISO
- Eln (elastin): acts upstream of or within, IMP PMID:14614988
- Fam171a1 (family with sequence similarity 171, member A1): involved in, IBA; IEA; ISO
- Itgb5 (integrin beta 5): involved in, IMP (occurs in mammary gland epithelial cell) PMID:24036928; IBA; IEA; ISO
- Pdlim1 (PDZ and LIM domain 1 (elfin)): involved in, ISO; IEA
- Phactr1 (phosphatase and actin regulator 1): involved in, IMP PMID:22976292; IBA; IEA; ISO
- Ptk2b (PTK2 protein tyrosine kinase 2 beta): involved in, ISO
- Rhoa (ras homolog family member A): acts upstream of or within, IDA PMID:10699171; IDA PMID:14614988 | involved in, IBA; IEA; ISO
- Rock2 (Rho-associated coiled-coil containing protein kinase 2): acts upstream of or within, ISO
- Sorbs1 (sorbin and SH3 domain containing 1): involved in, IDA PMID:9461600
- Spag6l (sperm associated antigen 6-like): acts upstream of or within, IMP (occurs in fibroblast) PMID:26585507
- Srf (serum response factor): acts upstream of or within, IMP (occurs in platelet) PMID:20525922; IMP (occurs in megakaryocyte) PMID:20525922
- Zeb2 (zinc finger E-box binding homeobox 2): involved in, ISO

Genes annotated directly: involved in, IEA; ISO (4):
Arrb1, Myl9, Src, Zyx

Genes annotated directly: involved in, ISS; IEA; ISO (5):
- Fhdc1 (FH2 domain containing 1)
- Kctd13 (potassium channel tetramerisation domain containing 13)
- Luzp1 (leucine zipper protein 1)
- Tnfaip1 (tumor necrosis factor, alpha-induced protein 1 (endothelial))
- Cul3 (cullin 3)

Shown not to apply (1):
- Itgb1 (integrin beta 1 (fibronectin receptor beta)): involved in, IMP PMID:24036928
